Organism: Rattus norvegicus
Source: miEAA, miRWalk GO mature

microRNAs (34):
rno-miR-338-3p rno-miR-30b-5p rno-miR-27a-3p rno-let-7e-5p rno-miR-23b-3p rno-miR-125a-5p rno-miR-30c-5p rno-miR-214-3p rno-miR-455-5p rno-miR-15b-5p rno-miR-29a-3p rno-miR-21-5p rno-miR-382-5p rno-miR-1-3p rno-miR-125a-3p rno-miR-290 rno-miR-30e-5p rno-miR-130a-3p rno-miR-375-3p rno-miR-29b-3p rno-miR-293-5p rno-miR-494-3p rno-miR-30a-5p rno-miR-146a-5p rno-miR-292-5p
rno-miR-124-3p rno-let-7e rno-miR-34a-5p rno-miR-18a-5p rno-miR-145-5p rno-miR-29c-3p rno-let-7d-5p rno-let-7a-5p rno-miR-16-5p

microRNA set: GO0042803 protein homodimerization activity
